Compound: trolox
Species: Homo sapiens
Database: DSigDB
Evidence: ChEMBL activity

Targets (1):
- EHMT2 (euchromatic histone lysine methyltransferase 2): Potency 14125.4 nM
